VPS25
Homo sapiens, Harmonizome dataset Pathway Commons Protein-Protein Interactions

vacuolar protein sorting 25 homolog (S. cerevisiae). This gene encodes a protein that is a subunit of the endosomal sorting complex required for transport II (ESCRT-II). This protein complex functions in sorting of ubiquitinated membrane proteins during endocytosis. A pseudogene of this gene is present on chromosome 1. [provided by RefSeq, Jul 2013] (NCBI Entrez Gene Database, 84313)

Link: http://www.ncbi.nlm.nih.gov/gene/84313
Set type: interacting protein
Association: protein-protein associations from low-throughput or high-throughput protein-protein interaction data
Measurement: association by data aggregation

Genes (703):
ABI1, ABR, ACAP2, ACOT11, ACSF2, ACTN4, ADAM10, ADRM1, AGK, AGL, AHNAK, AIDA, AKT1S1, ANAPC7, ANKFY1, ANKRD11, ANXA1, ANXA11, ANXA2, ANXA3, ANXA4, ANXA5, ANXA6, ANXA7, ANXA9,
AP1G1, AP1M2, AP1S1, AP2A1, AP2A2, AP2B1, AP2M1, AP3B1, AP3D1, AP3M1, AP3S1, APIP, APPL2, ARAF, ARAP1, ARAP3, ARCN1, ARF1, ARF4, ARF6, ARFGEF1, ARFGEF2, ARFRP1, ARHGAP1, ARHGAP17,
ARHGAP18, ARHGAP35, ARHGAP8, ARHGEF1, ARHGEF10L, ARHGEF2, ARHGEF26, ARL1, ARL15, ARL2, ARL5A, ARL6IP1, ARL8A, ARL8B, ASAH1, ASPSCR1, ATG3, ATG5, ATG7, ATM, ATP6V0C, ATP6V0D1, ATP6V1A, ATP6V1B2, ATP6V1C1,
ATP6V1C2, ATP6V1D, ATP6V1E1, ATP6V1G1, ATP6V1H, ATR, BAIAP2, BAZ1A, BAZ1B, BCAP29, BCAP31, BCCIP, BET1, BIN1, BLOC1S1, BLOC1S2, BLOC1S4, BLOC1S5, BLOC1S6, BNIP1, CAB39, CACYBP, CADPS2, CALM1, CALR,
CANX, CASK, CCDC50, CCND1, CDC23, CDC42, CDC42BPB, CDC42BPG, CDC42SE2, CDC5L, CDIPT, CDK1, CDK11A, CDK4, CDK5, CENPV, CFL1, CHD3, CHD4, CHEK1, CHMP1A, CHMP1B, CHMP2A, CHMP5, CHMP6,
CHP1, CIB1, CISD2, CKAP5, CLASP2, CLCN7, CLN5, CLPB, CLTA, CLTC, CNN2, CNPY3, COG3, COG4, COG5, COMMD3, COPB1, COPB2, COPE, COPG1, COPZ1, CPLX1, CPNE1, CPNE3, CSNK1A1,
CSNK1D, CSNK2A2, CTNNB1, CTNND1, CTSA, CUX1, DCTN2, DCTN3, DGKK, DGKQ, DIAPH1, DIDO1, DNAAF10, DNM1L, DNM2, DNMBP, DOCK1, DOCK5, DOCK6, DOP1B, DST, DTNBP1, DUSP3, DYNC1H1, DYNC1I2,
DYNC1LI1, DYNC1LI2, DYNLL1, DYNLRB1, ECSIT, EGFR, EHD1, EHD4, EIF2B1, EIF2B2, EIF2B3, EIF2B4, EIF2B5, EIF2D, ELMO3, EPB41L2, EPB41L5, EPHA2, EPHB2, EPRS1, EPS8, EPS8L2, EPS8L3, ERBB3, ERBIN,
ERGIC1, ERGIC2, ERGIC3, ERLIN1, ERLIN2, EXOC1, EXOC2, EXOC3, EXOC4, EXOC5, EXOC6, EXOC7, EXOC8, EXPH5, FERMT1, FGD3, FGD4, FIG4, FLII, FLNB, FLOT1, FNBP1L, FRMPD3, GAA, GADD45GIP1,
GALC, GAPVD1, GBA1, GBF1, GDI2, GIGYF2, GLYR1, GM2A, GNA11, GNAI1, GNAI2, GNAI3, GNAQ, GNAS, GNB1, GOLGA7, GOLIM4, GOLPH3, GOLPH3L, GOLT1B, GOPC, GOSR1, GOSR2, GPRC5A, GRB2,
GRIPAP1, GRTP1, GSK3B, GTPBP1, HAUS1, HAUS3, HAX1, HCFC1, HDLBP, HGS, HIP1, HIP1R, HLA-B, HLA-C, HOOK1, HOOK2, HSPA1B, HTT, ILK, ILKAP, IPCEF1, IQGAP1, IQGAP2, IQGAP3, IRF9,
IST1, ITPK1, JAK1, KHDRBS1, KIF11, KIF1A, KIF20B, KIF2A, KIF4A, KIF5B, KIFC1, KLC1, KLC2, KLC4, KNTC1, LAMP1, LAMP2, LAMTOR3, LANCL1, LEMD3, LGMN, LGR5, LIN7C, LMO7, LRBA,
LRCH4, LRP10, LSG1, LYN, MAD2L1, MAP1S, MAP2K2, MAP2K3, MAP2K4, MAPK1, MAPK13, MAPK14, MAPK3, MAPK7, MAPK8, MAPK8IP3, MAPKAPK2, MAPKAPK3, MAPRE1, MARK2, MCM2, MOB1B, MON2, MOSPD2, MTOR,
MVB12A, MVP, MYH9, MYO6, MYO7B, MYOF, NAAA, NAGLU, NAPA, NAPG, NCAPG, NCSTN, NEDD1, NEK6, NEK9, NEU1, NF1, NF2, NIBAN2, NKIRAS2, NRAS, NRBP1, NSF, NSMCE3, NUDC,
NUP50, OSBP, OSBPL10, OSBPL11, OSBPL3, OSBPL8, OSGEP, OXSR1, PACSIN2, PCTP, PCYOX1, PDCD4, PDCD6, PDCD6IP, PDS5A, PDS5B, PDZD8, PGAM5, PHB1, PHB2, PHLDA2, PHLDA3, PICK1, PIK3C2B, PIK3R1,
PIK3R4, PIN1, PITPNA, PITPNB, PITPNM1, PKN2, PLA2G4A, PLA2G4B, PLEC, PLEK2, PLEKHA1, PLEKHA2, PLEKHA5, PLEKHA7, PLEKHF2, PLEKHG3, PLEKHH1, PLIN3, PLS1, PMF1, PPM1A, PPM1B, PPP1CA, PPP1CB, PPP1R7,
PPP1R9B, PPP2CA, PPP2R1B, PPP2R2A, PPP3CB, PPP4R3A, PPP5C, PPT1, PRAF2, PRKAA1, PRKAB1, PRKAG1, PRKAR2A, PRKCD, PRKDC, PSAP, PSEN1, PTK2, PTK2B, PTP4A1, PTPN1, PTPN6, PTPN9, PUS1, RAB10,
RAB11B, RAB13, RAB14, RAB17, RAB18, RAB19, RAB1A, RAB1B, RAB20, RAB21, RAB23, RAB25, RAB2A, RAB33B, RAB35, RAB3GAP1, RAB3GAP2, RAB43, RAB5A, RAB5B, RAB5C, RAB6A, RAB7A, RAB8A, RAB9A,
RABAC1, RABEP1, RABL2A, RABL3, RABL6, RAC1, RACGAP1, RACK1, RALA, RALB, RAN, RANBP1, RANBP17, RANGAP1, RAP1A, RAP1GDS1, RAP2B, RAPGEF4, RASL11A, RB1, RBX1, REPS1, RHEB, RHOA, RHOF,
RHOG, RHOT1, RHOT2, RHOXF2, RIC8A, RIF1, RIMS1, RIN1, RINT1, RMND1, ROCK1, RPS6KA1, RPS6KA3, RPS6KA4, RPS6KA5, RRAS, RRAS2, RSF1, RSU1, RTN3, RUFY1, SACM1L, SAR1A, SCAMP1, SCAMP2,
SCAMP3, SCAMP4, SCARB2, SCFD1, SCFD2, SCP2, SCYL1, SDF4, SEC22B, SEC23A, SEC31A, SEC61A1, SEC61B, SEC61G, SEL1L, SELENBP1, SEPTIN10, SEPTIN11, SEPTIN14, SEPTIN2, SEPTIN7, SEPTIN8, SEPTIN9, SFT2D2, SFT2D3,
SGK3, SH2D3A, SH3BP1, SH3GL2, SH3GLB1, SH3GLB2, SHB, SHD, SIGMAR1, SKP1, SLC25A33, SLC30A9, SMAD2, SMAD4, SMC1A, SMC2, SMC3, SMC4, SNAP23, SNAP29, SNAPIN, SNF8, SNPH, SNTB2, SNX1,
SNX12, SNX13, SNX14, SNX15, SNX17, SNX2, SNX27, SNX3, SNX4, SNX5, SNX6, SNX7, SNX8, SNX9, SP100, SPC25, SPECC1L, SPRY2, SPTBN1, STAG1, STAM, STAMBPL1, STARD10, STARD5, STARD7,
STAT1, STAT3, STAT5A, STAT5B, STAT6, STEAP3, STK38, STK39, STOML2, STX12, STX16, STX17, STX18, STX3, STX4, STX5, STX7, STXBP2, STXBP3, SWAP70, SYK, SYNE2, SYNJ2BP, TAGLN2, TAOK1,
TAOK3, TAP1, TAP2, TBC1D1, TBC1D10B, TBC1D15, TBC1D17, TBC1D4, TBC1D9B, TBCD, TEC, TELO2, TES, TFRC, TGFBRAP1, TJP1, TJP2, TLN1, TLN2, TM9SF1, TMED1, TMED10, TNFAIP8, TNK1, TOM1,
TP53BP2, TPX2, TRAPPC3, TRAPPC4, TRAPPC5, TRIM24, TRIM28, TRRAP, TSC1, TSG101, TTC19, TTI1, TUBGCP2, TXLNA, TXLNG, UBAC1, UBC, UCHL3, UHRF1, ULK3, UNC93B1, URGCP, USE1, USH1C, USO1,
USP8, USP9X, VAC14, VAMP3, VAMP7, VAMP8, VAPA, VAPB, VASP, VAV2, VIPAS39, VPS11, VPS16, VPS18, VPS26A, VPS28, VPS29, VPS33A, VPS33B, VPS35, VPS36, VPS37B, VPS39, VPS45, VPS4A,
VPS4B, VPS51, VPS52, VRK1, VTA1, VTI1A, WASF2, WASH2P, WASHC2A, WASHC4, WASHC5, WASL, WDFY1, WDFY3, WDR12, WLS, XPO4, XPO7, XPOT, YAP1, YIF1A, YKT6, ZFPL1, ZFR, ZFYVE1,
ZW10, ZWILCH, ZWINT
